EPILEPSY, FAMILIAL ADULT MYOCLONIC, 1
Homo sapiens, DisGeNET, curated associations

UMLS: C1832841
Class: Disease or Syndrome

Associated genes (4):
- SAMD12 (sterile alpha motif domain containing 12): score 0.50; CTD, ORPHANET; 1 papers
- ADRA2B (adrenoceptor alpha 2B): score 0.30; ORPHANET; 1 papers
- CTNND2 (catenin delta 2): score 0.30; ORPHANET; 1 papers
- CNTN2 (contactin 2): score 0.30; ORPHANET; 1 papers
